positive regulation of synaptic vesicle clustering (GO:2000809)
Rattus norvegicus, miEAA, GO Annotations indirect mature

microRNAs (1):
rno-miR-98-5p
